Organism: Mus musculus
Source: miEAA, NPInter mature

microRNAs (28):
mmu-miR-149-5p, mmu-miR-181a-5p, mmu-miR-181b-5p, mmu-miR-181c-5p, mmu-miR-181d-5p, mmu-miR-1894-3p, mmu-miR-1938, mmu-miR-1943-5p, mmu-miR-1967, mmu-miR-24-1-5p, mmu-miR-30b-3p, mmu-miR-351-5p, mmu-miR-382-3p, mmu-miR-421-3p, mmu-miR-466d-3p, mmu-miR-466k, mmu-miR-501-3p, mmu-miR-5124b, mmu-miR-543-3p, mmu-miR-6361, mmu-miR-6369, mmu-miR-6410, mmu-miR-6413, mmu-miR-669a-5p, mmu-miR-669l-5p,
mmu-miR-670-3p, mmu-miR-693-3p, mmu-miR-762

microRNA set: Nav2
